Organism: Rattus norvegicus
Source: Rat Genome Database, Mammalian Phenotype annotations

Genes whose perturbation gives this phenotype (1):
- Gla (galactosidase, alpha): PMID:29979634

Phenotype: thick mitral valve
an increase in the ratio of the mitral valve wall thickness to the atrioventricular septum thickness
Identifier: MP:0010620
Synonyms: thick bicuspid valve; thick left atrioventricular valve; thick left AV valve; thickened bicuspid valve; thickened mitral valve
Parent terms: is a abnormal mitral valve morphology; is a thick atrioventricular valve
